# iodide transmembrane transporter activity

Organism: Macaca mulatta
Source: Gene Ontology annotations
Aspect: molecular function
Evidence codes: IBA biological aspect of ancestor; IEA electronic annotation

Enables the transfer of iodide ions from one side of a membrane to the other.

Genes annotated directly (1):
- MFSD8 (major facilitator superfamily domain containing 8): enables, IBA; IEA

Genes annotated directly: enables, IEA (4):
ANO1, SLC26A4, SLC5A5, SLC5A6

Identifier: GO:0015111
Parent terms: is a monoatomic anion transmembrane transporter activity
Child terms with annotated genes: sodium:iodide symporter activity (1)
